# dol-P-Man:GlcN-acyl-PI alpha-1,4-mannosyltransferase activity

Organism: Gallus gallus
Source: Gene Ontology annotations
Aspect: molecular function
Evidence codes: IEA electronic annotation; ISS sequence or structural similarity

Catalysis of the reaction: a 2-acyl-6-alpha-D-glucosaminyl-1-(1-radyl,2-acyl-sn-glycero-3-phospho)-1D-myo-inositol + a di-trans,poly-cis-dolichyl beta-D-mannosyl phosphate = a 2-acyl-6-(alpha-D-mannosyl-(1->4)-alpha-D-glucosaminyl)-1-(1-radyl,2-acyl-sn-glycero-3-phospho)-1D-myo-inositol + a di-trans,poly-cis-dolichyl phosphate + H+.

Genes annotated directly (1):
- PIGM (phosphatidylinositol glycan anchor biosynthesis class M): enables, IEA; ISS

Identifier: GO:0180041
Synonyms: glycosylphosphatidylinositol-mannosyltransferase I activity; GPI-MT-I activity
Parent terms: is a GPI mannosyltransferase activity; is a alpha-1,4-mannosyltransferase activity
